glycosylphosphatidylinositol-mannosyltransferase I complex
Xenopus tropicalis, Gene Ontology annotations

A protein complex that is involved in the transfer of the four mannoses in the GPI-anchor precursor. In yeast S. cerevisiae this complex consists of Pbn1p and Gpi14p and in rat this complex consists of PIG-X and PIG-M.

Identifier: GO:1990529
Parent terms: is a mannosyltransferase complex; is a endoplasmic reticulum protein-containing complex
Aspect: cellular component
Evidence codes: IBA biological aspect of ancestor; ISS sequence or structural similarity

Genes annotated directly (1):
- pigm (phosphatidylinositol glycan anchor biosynthesis class M): part of, ISS; IBA
